Organism: Arabidopsis thaliana
Source: Gene Ontology annotations
Aspect: biological process
Evidence codes: IDA direct assay; IGI genetic interaction; IMP mutant phenotype

Genes annotated directly (3):
- AT1G53030: involved in, IDA PMID:12196180
- COPT1: acts upstream of or within, IGI with SGD:S000006328 PMID:7499355
- PAA2: acts upstream of or within, IMP PMID:15772282

Further genes annotated to more specific terms (10):
COPT2 COPT3 COPT4 COPT5 COPT6 HMA5 IRT1 PAA1 RAN1 TIC21

GO term: copper ion transport
The directed movement of copper (Cu) ions into, out of or within a cell, or between cells, by means of some agent such as a transporter or pore.
Identifier: GO:0006825
Parent terms: is a transition metal ion transport
Child terms with annotated genes: copper ion transmembrane transport (12)
